BIOCARTA_CREB_PATHWAY
Mus musculus, MSigDB 2026.2.Mm, BioCarta pathways

Transcription factor CREB and its extracellular signals. The transcription factor CREB binds the cyclic AMP response element (CRE) and activates transcription in response to a variety of extracellular signals including neurotransmitters, hormones, membrane depolarization, and growth and neurotrophic factors. Protein kinase A and the calmodulin-dependent protein kinases CaMKII stimulate CREB phosphorylation at Ser133, a key regulatory site controlling transcriptional activity. Growth and neurotrophic factors also stimulate CREB phosphorylation at Ser133. Phosphorylation occurs at Ser133 via p44/42 MAP Kinase and p90RSK and also via p38 MAP Kinase and MSK1. CREB exhibit deficiencies in spatial learning tasks, while flies overexpressing or lacking CREB show enhanced or diminished learning, respectively.

Members (20):
Prkca, Prkar2a, Creb1, Grb2, Adcy1, Pik3r1, Sos1, Prkacb, Mapk3, Hras, Prkar1b, Pik3ca, Rps6ka1, Akt1, Prkar2b, Rps6ka5, Prkcb, Prkar1a, Mapk1, Mapk14
